microRNA set: positive regulation of striated muscle tissue development (GO:0045844)
Species: Rattus norvegicus
Database: miEAA, GO Annotations indirect mature

microRNAs (1):
- rno-miR-1-3p
